GO term: SMN-Gemin2 complex
Species: Gallus gallus
Database: Gene Ontology annotations
Description: A protein complex that contains the survival motor neuron (SMN) protein and Gemin2; may form the stable core of the larger SMN complex.
Identifier: GO:0034718
Parent terms: is a RNA polymerase II transcription regulator complex; is a Sm-like protein family complex
Aspect: cellular component
Evidence codes: IEA electronic annotation

Genes annotated directly (1):
- GEMIN5 (gem nuclear organelle associated protein 5): part of, IEA
